Therapeutic Target Database, preclinical target

Drugs by highest clinical status
Patented: US9266828, E (inhibitor); US9266828, C (inhibitor); US9266828, B (inhibitor)
Preclinical: DecRVKRCMK
Investigative: MI-1148 (inhibitor); peptide 18 (inhibitor); furin inhibitor peptide (inhibitor)

Function: Mediates processing of TGFB1, an essential step in TGF-beta-1 activation. Ubiquitous endoprotease within constitutive secretory pathways capable of cleavage at the RX(K/R)R consensus motif.
EC number: EC 3.4.21.75
Class: Peptidase
Synonyms: Paired basic amino acid residuecleaving enzyme; Paired basic amino acid residue-cleaving enzyme; PCSK3; PACE; FUR; Dibasicprocessing enzyme
Gene: FURIN
Target: Dibasic-processing enzyme (Furin)
